Organism: Homo sapiens
Source: DSigDB
Evidence: Therapeutic Target Database

Inhibitor (4):
- AR (androgen receptor)
- NR3C2 (nuclear receptor subfamily 3 group C member 2)
- PGR (progesterone receptor)
- NR3C1 (nuclear receptor subfamily 3 group C member 1)

Compound: AL-438
